TG(22:1(13Z)/18:3(9Z,12Z,15Z)/20:4(5Z,8Z,11Z,14Z))
Homo sapiens, Harmonizome dataset HMDB Metabolites of Enzymes

Link: http://www.hmdb.ca/metabolites/HMDB51805
Set type: metabolite
Association: protein-metabolite associations by manual literature curation
Measurement: association by literature curation

Genes (34):
APOA4, DGAT1, PNLIPRP1, APOE, APOB, DGAT2, CPT1B, LIPG, PNLIP, MOGAT2, LPL, P4HB, SLC27A1, APOC3, PNPLA3, CES1, APOA5, PNPLA4, LIPF, PNLIPRP2, CPT1A, APOA1, CPT2, CETP, LIPA,
MOGAT3, PLB1, LIPC, CEL, LIPE, MOGAT1, MTTP, MGLL, CD36
